melanocyte adhesion
Gallus gallus, Gene Ontology annotations

The attachment of a melanocyte to another cell via adhesion molecules.

Identifier: GO:0097326
Parent terms: is a epithelial cell-cell adhesion
Aspect: biological process
Evidence codes: IEA electronic annotation

Genes annotated directly (1):
- KIT (KIT proto-oncogene, receptor tyrosine kinase): involved in, IEA
